GO term: metal chelating activity
Species: Macaca mulatta
Database: Gene Ontology annotations
Description: The formation of bonds from two or more atoms within the same ligand to a metal atom in complexes in which the metal is part of a ring.
Identifier: GO:0046911
Synonyms: metal chelation
Parent terms: is a metal ion binding
Aspect: molecular function
Evidence codes: IEA electronic annotation

Genes annotated directly (1):
- APOE (apolipoprotein E): enables, IEA
